Organism: Sus scrofa
Source: miEAA, miRBase Chromosomes mature

microRNAs (2):
ssc-miR-7140-3p, ssc-miR-7140-5p

microRNA set: Chromosome UScaf1324
